DPH5 (Saccharomyces cerevisiae): relations recorded in curated interaction databases

DPH5 interacts with MAS1 (IntAct) [PMID 16429126]; NAB2 (BioGRID) [PMID 19840948]; SSA1 (IntAct) [PMID 19536198]; SSA2 (IntAct) [PMID 16429126, 19536198].